imperforate nuclear envelope
Schizosaccharomyces pombe, PomBase single-locus phenotype annotations

A physical cellular phenotype observed in the vegetative growth phase of the life cycle in which the nuclear envelope is imperforate (i.e. has no openings in the membranes, like wild type).

Identifier: FYPO:0006882
Synonyms: imperforate nuclear envelope during mitotic cell cycle; imperforate nuclear envelope during vegetative growth; unperforated nuclear envelope
Parent terms: is a normal subcellular component during vegetative growth; part of normal nuclear envelope morphology

Genes whose perturbation gives this phenotype (1):
- cut12 (protein Cut12): cut12-1 (partial_amino_acid_deletion, Not assayed or wild type, reporter gene assay) PMID:34133218
